PE(24:1(15Z)/22:6(4Z,7Z,10Z,13Z,16Z,19Z))
Homo sapiens, Harmonizome dataset HMDB Metabolites of Enzymes

Link: http://www.hmdb.ca/metabolites/HMDB09771
Set type: metabolite
Association: protein-metabolite associations by manual literature curation
Measurement: association by literature curation

Genes (42):
PLA2G3, PLSCR5, ATP10A, PEBP1, CEPT1, PLD3, ATP9A, PLA2G4A, PLSCR4, PLD2, ATP11A, ATP11C, PLA2G10, PLA2G12B, ATP8B2, PLA2G5, ATP8B4, PLD4, ATP8B3, NAPEPLD, PLSCR2, PEBP4, ATP10B, PLSCR1, ABHD4,
ATP11B, PLA2G6, PLD1, PLA2G1B, PLSCR3, ATP8A1, PLTP, PISD, PEMT, PLA2G2F, PLA2G2D, ATP8A2, PLA2G2E, PLA2G4B, ATP8B1, ATP10D, SELENOI
